Organism: Caenorhabditis elegans
Source: Alliance of Genome Resources disease annotations
Evidence codes: IEA electronic annotation

Associated genes (10):
- asp-18 (Peptidase A1 domain-containing protein): marker via orthology, IEA based on REN (Hsa)
- asp-3 (Aspartic protease 3): marker via orthology, IEA based on REN (Hsa)
- asp-7 (Peptidase A1 domain-containing protein): marker via orthology, IEA based on REN (Hsa)
- asp-1 (Aspartic protease 1): marker via orthology, IEA based on REN (Hsa)
- asp-15 (Peptidase A1 domain-containing protein): marker via orthology, IEA based on REN (Hsa)
- asp-17 (Aspartic protease 17): marker via orthology, IEA based on REN (Hsa)
- asp-5 (Peptidase A1 domain-containing protein): marker via orthology, IEA based on REN (Hsa)
- asp-12 (Peptidase A1 domain-containing protein): marker via orthology, IEA based on REN (Hsa)
- asp-16 (Peptidase A1 domain-containing protein): marker via orthology, IEA based on REN (Hsa)
- asp-4 (Aspartic protease 4): marker via orthology, IEA based on REN (Hsa)

Disease: human cytomegalovirus infection
A viral infectious disease that has material basis in Human betaherpesvirus 5 (Cytomegalovirus humanbeta5).
Identifier: DOID:0080827
Parent terms: is a Cytomegalovirus Infections
